Organism: Homo sapiens
Source: DisGeNET, all sources
Class: Anatomical Abnormality

Score 0.1 to 0.3 (13):
- ACTB (actin beta)
- NR0B1 (nuclear receptor subfamily 0 group B member 1)
- NR5A1 (nuclear receptor subfamily 5 group A member 1)
- GATA4 (GATA binding protein 4)
- MAP3K1 (mitogen-activated protein kinase kinase kinase 1)
- SOX9 (SRY-box transcription factor 9)
- SRY (sex determining region Y)
- VAMP7 (vesicle associated membrane protein 7)
- WT1 (WT1 transcription factor)
- TMEM94 (transmembrane protein 94)
- ZFPM2 (zinc finger protein, FOG family member 2)
- WWOX (WW domain containing oxidoreductase)
- DMRT3 (doublesex and mab-3 related transcription factor 3)

Disease: Abnormality of the scrotum
UMLS: C4025895
